Organism: Sus scrofa
Source: Gene Ontology annotations
Aspect: cellular component
Evidence codes: IEA electronic annotation

Genes annotated directly (2):
- CCND1: part of, IEA
- CDK6: part of, IEA

GO term: cyclin D1-CDK6 complex
A protein complex consisting of cyclin D1 and cyclin-dependent kinase 6 (CDK6). Cyclins are characterized by periodicity in protein abundance throughout the cell cycle. Cyclin-dependent kinases represent a family of serine/threonine protein kinases that become active upon binding to a cyclin regulatory partner.
Identifier: GO:0097131
Parent terms: is a cyclin-dependent protein kinase holoenzyme complex
